# PMC5312331-oncotarget-07-59556-s002.xlsx-Tumor VS Normal Up 154-Unnamed 27

Organism: Homo sapiens
Source: Enrichr library Rummagene signatures
Set type: gene sets mined from supplementary tables of open-access papers
Resource: https://rummagene.com/

Labelled up (74):
- ICA1 (islet cell autoantigen 1)
- LRRC37A (leucine rich repeat containing 37A)
- SLC22A23 (solute carrier family 22 member 23)
- DNER (delta/notch like EGF repeat containing)
- GPHRA (golgi pH regulator A)
- ELF3 (E74 like ETS transcription factor 3)
- PSMG4 (proteasome assembly chaperone 4)
- CACUL1 (CDK2 associated cullin domain 1)
- ZNF718 (zinc finger protein 718)
- POLR3GL (RNA polymerase III subunit GL)
- SIK2 (salt inducible kinase 2)
- LRRC37B (leucine rich repeat containing 37B)
- LIX1L (limb and CNS expressed 1 like)
- FYB1 (FYN binding protein 1)
- TXNIP (thioredoxin interacting protein)
- EBF1 (EBF transcription factor 1)
- ANKRD35 (ankyrin repeat domain 35)
- CSRP1 (cysteine and glycine rich protein 1)
- GPHRB (golgi pH regulator B)
- HMGB3 (high mobility group box 3)
- ZNF732 (zinc finger protein 732)
- IGLL1 (immunoglobulin lambda like polypeptide 1)
- TSLIG3A (tRNA splicing ligase complex subunit 3A)
- NUDT17 (nudix hydrolase 17)
- IGLL5 (immunoglobulin lambda like polypeptide 5)
- LRRC37A3 (leucine rich repeat containing 37 member A3)
- RO60 (Ro60, Y RNA binding protein)
- PDZK1P1 (PDZ domain containing 1 pseudogene 1)
- CEP43 (centrosomal protein 43)
- TSNAX (translin associated factor X)
- CEL (carboxyl ester lipase)
- ZNF595 (zinc finger protein 595)
- RERE (arginine-glutamic acid dipeptide repeats)
- SPP1 (secreted phosphoprotein 1)
- BCAR3 (BCAR3 adaptor protein, NSP family member)
- HJV (hemojuvelin BMP co-receptor)
- ZNF716 (zinc finger protein 716)
- NFAT5 (nuclear factor of activated T cells 5)
- ZNF726 (zinc finger protein 726)
- ZNF90 (zinc finger protein 90)
- GLB1L3 (galactosidase beta 1 like 3)
- SLC39A10 (solute carrier family 39 member 10)
- ITGA10 (integrin subunit alpha 10)
- PTPN14 (protein tyrosine phosphatase non-receptor type 14)
- CCDC92 (coiled-coil domain containing 92)
- ZNF117 (zinc finger protein 117)
- RBM39 (RNA binding motif protein 39)
- RHPN1 (rhophilin Rho GTPase binding protein 1)
- CCR6 (C-C motif chemokine receptor 6)
- RAB3B (RAB3B, member RAS oncogene family)
- UCHL5 (ubiquitin C-terminal hydrolase L5)
- ADAM12 (ADAM metallopeptidase domain 12)
- PIAS3 (protein inhibitor of activated STAT 3)
- ZNF664 (zinc finger protein 664)
- ZNF490 (zinc finger protein 490)
- CD160 (CD160 molecule)
- DPYD (dihydropyrimidine dehydrogenase)
- ZNF728 (zinc finger protein 728)
- MELTF (melanotransferrin)
- RAB3GAP2 (RAB3 GTPase activating non-catalytic protein subunit 2)
- PDZK1 (PDZ domain containing 1)
- EMC3 (ER membrane protein complex subunit 3)
- ZNF708 (zinc finger protein 708)
- RNF115 (ring finger protein 115)
- LRRC37A2 (leucine rich repeat containing 37 member A2)
- RNPEP (arginyl aminopeptidase)
- FUT8 (fucosyltransferase 8)
- IGFBP7 (insulin like growth factor binding protein 7)
- NOS1AP (nitric oxide synthase 1 adaptor protein)
- PEX11B (peroxisomal biogenesis factor 11 beta)
- POLR3C (RNA polymerase III subunit C)
- MNX1 (motor neuron and pancreas homeobox 1)
- CHKB (choline kinase beta)
- ANKRD34A (ankyrin repeat domain 34A)

Study: PMC5312331
